Chromosome 12
Gallus gallus, miEAA, miRBase Chromosomes precursor

microRNAs (20):
- gga-mir-425
- gga-mir-191
- gga-mir-12221-1
- gga-mir-1550
- gga-mir-1719
- gga-mir-12220
- gga-mir-135a-1
- gga-mir-1563
- gga-let-7d
- gga-mir-1787
- gga-mir-1572
- gga-mir-1783
- gga-let-7f
- gga-mir-12221-2
- gga-let-7g
- gga-mir-1731
- gga-mir-6684
- gga-let-7a-1
- gga-mir-1678
- gga-mir-1711
